KMO (Homo sapiens): relations recorded in curated interaction databases

KMO interacts with DISC1 (IntAct/BioGRID) [PMID 29961565]; FBXO7 (BioGRID) [PMID 27503909]; GPHN (IntAct/BioGRID) [PMID 28514442, 33961781]; HSPA7 (IntAct/BioGRID) [PMID 28514442, 33961781]; HTT (IntAct) [PMID 32814053]; OLFML3 (BioGRID) [PMID 33961781]; PHC2 (BioGRID) [PMID 33961781]; SLX9 (BioGRID) [PMID 33961781].